# endothelial cell proliferation

Organism: Homo sapiens
Source: miEAA, miRPathDB GO Biological process mature

microRNAs (33):
hsa-miR-206, hsa-miR-199a-5p, hsa-miR-429, hsa-miR-155-5p, hsa-miR-204-5p, hsa-miR-6870-3p, hsa-miR-27a-3p, hsa-miR-135b-5p, hsa-miR-128-3p, hsa-miR-126-3p, hsa-miR-138-5p, hsa-miR-140-5p, hsa-miR-34a-5p, hsa-miR-145-5p, hsa-let-7c-5p, hsa-miR-29b-3p, hsa-miR-199a-3p, hsa-miR-133b, hsa-miR-23a-3p, hsa-miR-21-5p, hsa-miR-200c-3p, hsa-miR-296-5p, hsa-miR-218-5p, hsa-miR-625-3p, hsa-miR-124-3p,
hsa-miR-107, hsa-miR-22-3p, hsa-miR-203a-3p, hsa-miR-125a-5p, hsa-miR-200b-3p, hsa-miR-487b-3p, hsa-miR-181a-5p, hsa-miR-223-3p
